HJV (Homo sapiens): relations recorded in MSigDB transcription factor motif sets

HJV has its expression controlled by BPTF; CEBPA; DDIT3; GTF2A1; GTF2A2; HNF4A; HOXA9; MEF2A; MEIS1; MYOD1; REPIN1; STAT5A; STAT5B; TFAP4; UBP1.